NEPHROTIC SYNDROME, STEROID-RESISTANT, AUTOSOMAL RECESSIVE
Homo sapiens, DisGeNET, curated associations

UMLS: C1868672
Class: Disease or Syndrome

Associated genes (30):
- NPHS2 (NPHS2 stomatin family member, podocin): score 0.61; CTD, ORPHANET; 3 papers
- NUP93 (nucleoporin 93): score 0.50; CTD, ORPHANET; 1 papers
- NUP205 (nucleoporin 205): score 0.50; CTD, ORPHANET; 1 papers
- NPHS1 (NPHS1 adhesion molecule, nephrin): score 0.40; ORPHANET; 3 papers
- WT1 (WT1 transcription factor): score 0.40; ORPHANET; 1 papers
- ACTN4 (actinin alpha 4): score 0.31; ORPHANET; 1 papers
- ARHGDIA (Rho GDP dissociation inhibitor alpha): score 0.30; ORPHANET; 1 papers
- COL4A3 (collagen type IV alpha 3 chain): score 0.30; ORPHANET; 1 papers
- EMP2 (epithelial membrane protein 2): score 0.30; ORPHANET; 1 papers
- MYO1E (myosin IE): score 0.30; ORPHANET; 1 papers
- PAX2 (paired box 2): score 0.30; ORPHANET; 1 papers
- PTPRO (protein tyrosine phosphatase receptor type O): score 0.30; ORPHANET; 1 papers
- TRPC6 (transient receptor potential cation channel subfamily C member 6): score 0.30; ORPHANET; 2 papers
- APOL1 (apolipoprotein L1): score 0.30; ORPHANET; 2 papers
- NUP160 (nucleoporin 160): score 0.30; ORPHANET; 1 papers
- CD2AP (CD2 associated protein): score 0.30; ORPHANET; 1 papers
- GAPVD1 (GTPase activating protein and VPS9 domains 1): score 0.30; ORPHANET; 1 papers
- PLCE1 (phospholipase C epsilon 1): score 0.30; ORPHANET; 1 papers
- ANKFY1 (ankyrin repeat and FYVE domain containing 1): score 0.30; ORPHANET; 1 papers
- ANLN (anillin, actin binding protein): score 0.30; ORPHANET; 1 papers
- TBC1D8B (TBC1 domain family member 8B): score 0.30; ORPHANET; 1 papers
- NUP133 (nucleoporin 133): score 0.30; ORPHANET; 1 papers
- NUP107 (nucleoporin 107): score 0.30; ORPHANET; 1 papers
- XPO5 (exportin 5): score 0.30; CTD; 1 papers
- INF2 (inverted formin 2): score 0.30; ORPHANET; 1 papers
- NUP37 (nucleoporin 37): score 0.30; ORPHANET; 1 papers
- NUP85 (nucleoporin 85): score 0.30; ORPHANET; 1 papers
- COQ8B (coenzyme Q8B): score 0.30; ORPHANET; 1 papers
- ARHGAP24 (Rho GTPase activating protein 24): score 0.30; ORPHANET; 1 papers
- CRB2 (crumbs cell polarity complex component 2): score 0.30; ORPHANET; 1 papers
